Set: Pineal Gland Neoplasm
Species: Homo sapiens
Database: Enrichr library DisGeNET
Set type: genes associated with a disease
Resource: https://www.disgenet.org

Genes (15):
- ENO2 (enolase 2)
- MAPT (microtubule associated protein tau)
- TP53 (tumor protein p53)
- HOXD13 (homeobox D13)
- SYP (synaptophysin)
- APC2 (APC regulator of Wnt signaling pathway 2)
- CRX (cone-rod homeobox)
- RB1 (RB transcriptional corepressor 1)
- EGF (epidermal growth factor)
- NPEPPS (aminopeptidase puromycin sensitive)
- CDK2 (cyclin dependent kinase 2)
- SAG (S-antigen visual arrestin)
- FBXW10 (F-box and WD repeat domain containing 10)
- RHO (rhodopsin)
- ASMT (acetylserotonin O-methyltransferase)
